Compound: indacaterol
Species: Homo sapiens
Database: Probes & Drugs

Targets (14):
- ADRA1A (adrenoceptor alpha 1A): biochemical pActivity 6.45
- ADRA1B (adrenoceptor alpha 1B): biochemical pActivity 5.36
- ADRA1D (adrenoceptor alpha 1D): biochemical pActivity 6.14
- ADRB1 (adrenoceptor beta 1): agonist; biochemical pActivity 6.7; cellular pActivity 7.04
- ADRB2 (adrenoceptor beta 2): agonist; biochemical pActivity 7.8; cellular pActivity 7.69; drug target
- CYP1B1 (cytochrome P450 family 1 subfamily B member 1): biochemical pActivity 4.23
- DRD3 (dopamine receptor D3): biochemical pActivity 5.87; cellular pActivity 5.98
- HTR2A (5-hydroxytryptamine receptor 2A): biochemical pActivity 5.7
- HTR2C (5-hydroxytryptamine receptor 2C): biochemical pActivity 5.75
- SLC6A2 (solute carrier family 6 member 2): biochemical pActivity 6.25
- SLC6A3 (solute carrier family 6 member 3): biochemical pActivity 7.12
- SLC6A4 (solute carrier family 6 member 4): biochemical pActivity 6.11
- SRSF6 (serine and arginine rich splicing factor 6): biochemical pActivity 4.72
- TMEM97 (transmembrane protein 97): biochemical pActivity 6.97
